Transcription factor: PAX4 (paired box 4)
Species: Homo sapiens
Database: ChEA3 tissue library, urinary
Content: genes co-expressed with the factor in samples of this tissue

Co-expressed genes (300):
DNAJA1P5, RP6-218J18.2, CTD-2200P10.1, HNRNPH1P3, RP11-471J7.1, AC004854.5, TREML2, ARL2BPP2, HNRNPA1P46, RP11-641A6.5, RP11-37J13.1, CYCSP29, HSP90AA6P, RP11-759L5.2, RP11-438L7.3, PPP2R2DP1, WASF4P, PTMAP2, CTB-95D12.1, RP13-75G22.1, RP11-334L9.1, RP11-386M24.4, RP11-524L6.2, AFG3L2P1, AC079305.5,
RP11-434I12.5, RP1-146I3.1, RP4-791C19.1, RP1-144F13.4, POTEKP, RHOT1P3, HSPA1L, AC005077.7, AC009263.2, RP1-136J15.5, RP11-23F23.3, ANP32BP3, PTMAP8, ATP6V1E1P1, RP11-1217F2.1, AC002056.3, NUCKS1P1, HNRNPH1P2, RP11-32B5.1, EEF1B2P2, RP11-30M20.1, ATP5F1AP7, TECRP2, YWHAEP5, NPM1P49,
RP11-490K7.1, IMMTP1, EIF5P1, HNRNPKP1, RP11-161H23.10, ST13P18, RP11-12A20.7, AKAP17BP, RPL34P33, RP11-92C4.4, HNRNPA3P16, CTNNA1P1, COP1P1, AL138479.3, HMGB1P12, RPL7P57, BRWD1P2, RP3-432I18.1, DHX9P1, HNRNPA1P43, NDUFB5P1, HSP90B2P, RP11-396C23.3, CHCHD3P3, ZFYVE9P1,
HSP90AB6P, RP1-130L23.1, PLA2G7, RP11-804H8.5, RP11-229A12.2, THAP12P9, HNRNPA3P1, RP3-393P12.1, CTA-242H14.1, HSP90AB7P, CTA-714B7.4, RAP1AP, RP11-214N15.5, DPH3P1, RP11-514O12.4, PGK1P2, HNRNPA1P18, KB-1205A7.1, ACTR3P3, RAP1BP1, CTC-512J14.7, RP1-182O16.1, HNRNPA3P2, COX6CP16, RP11-166J22.1,
POTEJ, NACA3P, UBBP4, AC099535.4, STK24P1, RP11-305L7.5, RPS4XP3, PGAM1P2, BRAFP1, RP11-417L14.1, COPS5P1, ACTG1P17, RIOK3P1, CYCSP42, AC092573.2, HS6ST1P1, RANP3, RP11-795H16.2, ARL6IP1P1, SDC4P, RP11-185N2.1, SNX6P1, RPL17P51, NPM1P6, EIF3LP3,
PTBP1P, MTRNR2L13, RP11-329A14.2, RP11-124D2.7, RP11-572M11.2, UBBP1, ACTG1P21, GPX6, PDIA3P1, EIF4A1P10, RP11-58A17.2, PHOX2A, VWA8P1, AC111200.7, DYNLL1P3, RP11-313E4.1, CBX3P5, HNRNPA3P15, RP13-347D8.1, RP11-440K22.1, RP11-286H14.4, OR7A17, GOLM2P1, AC083862.6, VTI1BP1,
H3-5, UBE2HP1, RPLP1P11, RP11-411B10.5, RP11-1109M24.13, RP11-343B5.1, HSP90AB3P, ALDOAP2, ISCA2P1, SEPTIN7P8, AC091654.7, UBBP3, RP11-241F15.9, CYLC2, B3GNT2P1, H4C12, RPL23AP66, RP11-110J1.2, KASH5, RP11-129H15.4, RP4-803A2.1, RPS8P3, CTD-2122P11.1, AC108039.1, ABCD1P5,
RP11-123M21.2, TOMM20P2, HLA-F, BTF3L4P3, RP11-829H16.2, ACTBL2, TNPO1P3, AC013470.6, RPS17P2, KRT8P24, AC007238.1, ABCF2P1, RP3-437C15.1, SLC25A5P8, AC005795.1, RP11-722G7.1, PSAPL1, RBMXP4, PRR13P4, AC012066.1, RPL35P5, RPL18P13, RP3-406A7.3, FABP3P2, RPL5P29,
HMGN2P22, HSPD1P8, AC010492.2, AC009502.1, RP11-51O6.1, RPL7P5, RP11-480I12.2, DRC5, CHRNA2, CACNG2, COX20P2, RP11-467L13.4, MTND5P10, CTD-2102P23.1, RPL19P14, AC114755.4, ATP5F1BP1, RP11-676M6.1, GOT2P2, SUCLG2P2, AC068137.13, RP11-204K16.1, RP11-39C10.1, BMPR1AP1, DAZAP2P1,
COX5BP1, TUBB8, RP11-96C23.12, RPL29P24, PAICSP2, RPL7AP38, RP11-51L5.5, SERBP1P6, HSPA8P14, DNAJB1P1, PPATP1, CTC-448F2.3, RPS7P11, AC026271.5, AC079248.1, RP5-837J1.1, RP11-322A17.1, AC104076.2, CLUHP6, PTGES3P1, CTB-85P21.1, RP11-488L18.1, CHCHD3P1, RPL36AP6, AC017079.3,
RP11-77P16.1, RP3-510O8.3, RP11-481K9.4, DNAJA1P3, RP11-157J24.1, PROS2P, VDAC1P10, RP11-295H24.3, RP11-680L20.1, TMED10P1, ACTBP11, EEF1A1P27, AC016716.1, DPP3P1, VTI1BP3, RP11-1029M24.4, CBX3P4, PLEKHA3P1, AC010095.6, ATP5PBP7, KRT8P10, RP11-42O15.2, RPL17P20, RP11-641C17.1, RANP4,
AC000077.2, AP000568.2, PA2G4P1, RPS7P6, RP11-265B8.5, ANP32AP1, EIF3LP2, RPL4P4, OR7E162P, EEF1A1P7, VDAC1P2, AC009413.2, CTAGE1, ALDOAP1, PKP4P1, SNAP23P1, RP11-549B18.3, ACTBP2, MTHFD1P1, RP11-492I2.1, PA2G4P2, RP11-325P15.2, RPSAP28, NPM1P43, LGMNP1
